# alpha-methylacyl-CoA racemase activity

Organism: Drosophila melanogaster
Source: Gene Ontology annotations
Aspect: molecular function
Evidence codes: IBA biological aspect of ancestor; IEA electronic annotation; ISS sequence or structural similarity

Catalysis of the reaction: (2S)-2-methylacyl-CoA = (2R)-2-methylacyl-CoA.

Genes annotated directly (1):
- Amacr (Alpha-methylacyl-CoA racemase): enables, IEA; IBA; ISS PMID:22758915

Identifier: GO:0008111
Parent terms: is a racemase and epimerase activity
